Influenza A virus (A/New York/602/1996(H3N2)) HA1 (gene: HA)
Homo sapiens, Enrichr library Virus-Host PPI P-HIPSTer 2020

Set type: human proteins that interact, or are predicted to interact, with a virus or viral protein
Resource: http://phipster.org/

Genes (43):
- TREM2 (triggering receptor expressed on myeloid cells 2)
- JAML (junction adhesion molecule like)
- CD79B (CD79b molecule)
- Q6P2N6
- VSTM2B (V-set and transmembrane domain containing 2B)
- APP (amyloid beta precursor protein)
- MPZL3 (myelin protein zero like 3)
- NPTN (neuroplastin)
- MPZL1 (myelin protein zero like 1)
- VCAM1 (vascular cell adhesion molecule 1)
- PILRB (paired immunoglobin like type 2 receptor beta)
- CD4 (CD4 molecule)
- SIRPA (signal regulatory protein alpha)
- HAPLN2 (hyaluronan and proteoglycan link protein 2)
- ICOS (inducible T cell costimulator)
- HAPLN1 (hyaluronan and proteoglycan link protein 1)
- IGSF3 (immunoglobulin superfamily member 3)
- STX2 (syntaxin 2)
- IGSF9 (immunoglobulin superfamily member 9)
- CD8A (CD8 subunit alpha)
- MPZ (myelin protein zero)
- YWHAZ (tyrosine 3-monooxygenase/tryptophan 5-monooxygenase activation protein zeta)
- THY1 (Thy-1 cell surface antigen)
- TRBC2 (T cell receptor beta constant 2)
- CD8B (CD8 subunit beta)
- ILDR1 (immunoglobulin like domain containing receptor 1)
- SCN2B (sodium voltage-gated channel beta subunit 2)
- NPM1 (nucleophosmin 1)
- CD200R1L (CD200 receptor 1 like)
- CTLA4 (cytotoxic T-lymphocyte associated protein 4)
- TIMD4 (T cell immunoglobulin and mucin domain containing 4)
- GPA33 (glycoprotein A33)
- TRGV3 (T cell receptor gamma variable 3)
- NCAN (neurocan)
- SIRPB2 (signal regulatory protein beta 2)
- CD244 (CD244 molecule)
- CD101 (CD101 molecule)
- MXRA8 (matrix remodeling associated 8)
- VPREB3 (V-set pre-B cell surrogate light chain 3)
- SIRPB1 (signal regulatory protein beta 1)
- IGSF6 (immunoglobulin superfamily member 6)
- FN1 (fibronectin 1)
- CD274 (CD274 molecule)
